Organism: Rattus norvegicus
Source: Rat Genome Database disease ontology annotations
Evidence codes: ISO sequence orthology

Genes annotated directly (2):
- Fat4 (FAT atypical cadherin 4): ISO from CTD
- Ccbe1 (collagen and calcium binding EGF domains 1): ISO from ClinVar PMID:16199547; ISO from CTD PMID:19911200

Further genes annotated to more specific terms (1):
Adamts3

Disease: Hennekam syndrome
A lymphatic system disease characterized by he presence of intestinal lymphangiectasia, mental retardation, and characteristic facial anomalies. It is inherited in an autosomal recessive pattern. Most individuals with Hennekam syndrome have characteristic facial abnormalities, such as a flat face with accompanying puffy eyelids and hypertelorism; the nasal bridge is typically flat and the ears are typically small. Congenital extremity and genital lymphedema is present in most patients.
Identifier: DOID:0060366
Synonyms: generalized lymphatic dysplasia; Hennekam Lymphangiectasia Lymphedema Syndrome; Lymphangiectasies and lymphedema Hennekam type; lymphedema-lymphangiectasia-intellectual disability syndrome; lymphedem-lymphangiectasia-intellectual disability syndrome
Parent terms: is a syndrome; is a lymphedema; is a lymphatic system disease; is a Intestinal Lymphangiectasis; is a Craniofacial Abnormalities
Child terms with annotated genes: Hennekam Lymphangiectasia-Lymphedema Syndrome 2 (1); Hennekam Lymphangiectasia-Lymphedema Syndrome 1 (2); Hennekam Lymphangiectasia-Lymphedema Syndrome 3 (1)
